GO term: adenylate cyclase-inhibiting opioid receptor signaling pathway
Species: Mus musculus
Database: Gene Ontology annotations
Description: An adenylate cyclase-inhibiting G protein-coupled receptor signaling pathway initiated by an opioid binding to its receptor, and ending with the regulation of a downstream cellular process.
Identifier: GO:0031635
Synonyms: opioid receptor, adenylate cyclase inhibiting pathway
Parent terms: is a adenylate cyclase-inhibiting G protein-coupled receptor signaling pathway; is a G protein-coupled opioid receptor signaling pathway
Aspect: biological process
Evidence codes: IEA electronic annotation; ISO sequence orthology; ISS sequence or structural similarity

Genes annotated directly (2):
- Oprk1 (opioid receptor, kappa 1): involved in, ISS; IEA; ISO
- Oprm1 (opioid receptor, mu 1): involved in, ISO
